Organism: Homo sapiens
Source: Enrichr library ChEA 2022
Set type: target genes near binding peaks of a transcription factor in ChIP experiments
Resource: https://maayanlab.cloud/chea3/

Genes (1540):
YIPF5, RDX, EBF2, NFKBIA, MCOLN2, BICD1, ERP44, ANO3, KYNU, FURIN, ALG8, FBXW2, SNTG2, SUSD4, TBCE, TRPM8, CDH1, HNF4G, TTC17, B3GNT6, KLK3, STRBP, PELO, COPS8, LMO7,
ZNF610, RIMS1, EDC3, RIMS2, LEMD3, PRKRIP1, SIRAL1, NBAS, VTI1A, USP8, RBMS1, GHR, CSNK1A1, LGR4, NPHP4, BTBD3, ALDOB, BARX1, CYP3A43, GNAT3, SIX4, FBN1, RGS7BP, OAS2, IRS2,
ELAVL4, ILDR1, TNFRSF11B, THRA, TSHZ2, ASXL2, ATF7, DACT1, FOXN2, EML1, SLCO1C1, UGT8, STARD6, CPEB3, SNCA, ABHD2, OSTN, PBOV1, LMNB1, ENOX1, EIF3H, TRPA1, CAMKK2, RAD18, SERGEF,
EFHB, ZBTB20, GMDS, WT1, WIF1, AGTPBP1, FBXL7, TNFSF13B, CNGB3, CNTNAP4, POLE2, PREP, BCHE, PPP1R3B, CHRNA7, ABCC1, TJP1, EPHB1, ETV3, PTPN12, TLL2, EPN1, SPRY2, FAM3C, ERBB4,
PHF12, WWTR1, HOPX, SPRYD3, NEK10, TMEM164, TTC29, BFAR, DTL, CACNA2D1, COL4A1, SEC22C, IGFBP3, NUP50, CLIC5, MEIS1, GIPC2, ALDH8A1, GRIK2, PRELID2, ANKFY1, STX18, ANKRD50, TMEM220, FGF7,
TTC13, TMC6, NSUN3, BANP, GPR158, MYO6, PDZRN3, WASL, SIK3, TNFRSF8, HGD, MEGF10, BMPR2, E2F7, GSPT1, ZNF777, RPA3, WNK1, CD93, DAOA, FAM170A, JAZF1, CABLES1, STMN2, NUP35,
SMARCA1, BCL10, UGT2A1, DNM1L, UBE2E3, FNIP2, MAOA, THSD7A, SLC25A26, MCPH1, ACSS3, DLG5, ELL2, GPR149, LSM3, MYLIP, DOCK7, PBX1, THBS1, SLC22A15, RHOBTB1, ANKRD31, SPATA2, FER, TMEM72,
NFIC, KLF7, MED12L, MAP7D1, DCN, DRGX, KDM6A, TPRG1, GLDC, ALPK3, KCNMB2, UBE4A, DAAM1, MBOAT1, OSBPL1A, DUSP10, DNAH8, KLF6, GPR37, CALML5, RAI14, GPAM, OGN, GTF2E2, DAPL1,
GADD45B, MMP24, PTGIS, KCMF1, PRDM1, LNPEP, PDE10A, FAR2, SASH1, ZC3H12C, RPA4, NXPH2, POU3F2, CTNNA2, RIOK2, MAST4, RGS13, NEBL, RARRES1, FHDC1, CDH4, VPS8, ACAA1, CHKA, PRLR,
KLHL3, CHSY3, ASB4, MAFB, PRKAR2B, ZNF589, ACVR2A, MOBP, GPATCH2, HHIPL2, SH3TC2, LMX1B, TMTC2, SYK, DNAH5, CD83, UNC13B, SEL1L, HS3ST1, IKZF2, ETNK1, SLC38A9, PTPRG, CBR4, NEU3,
TNRC6B, RWDD3, DYNC1I2, APOO, RNF145, MAPK4, NAV1, INSC, EPHA4, TSKU, SNRPB, TKTL2, REG3A, LRRC7, ATM, ADAMTS18, MDFIC, ABHD11, KLHL31, CNBD1, PTHLH, UGT2B7, SH3PXD2B, RPLP1, GABRB2,
DISC1, DNAJB4, NTHL1, SLC25A37, KLHL20, RDH11, KCNN2, ZNF486, STK31, MALT1, MRPL32, RASGEF1B, NUBPL, LEKR1, PPP1CB, SHISA9, CARD18, NOVA1, ODF1, ESRRG, ARL4A, ITGB3BP, SLK, NECAB1, DDX60,
OSBPL9, ZNF804A, DNAL1, NDRG1, SLC9A9, HS6ST3, LRRC3B, GSDMC, SVIP, LRRTM4, ARL4C, SPATA13, AKAP1, MAF, PPM1A, LAMA1, RTN1, ID4, FCHSD2, SLC9A7, EXOC6, LCP1, SRPK2, ANGPT1, PREX2,
RCL1, PKD2, NEDD9, RPS29, PRMT6, TFEC, COBL, SLC9A8, CKAP5, GPRIN3, DTWD2, RALYL, DAGLA, ZNF22, LCTL, MYOCD, HLX, BEND5, ZNF143, SLC35C1, SYPL1, NSMAF, SLC2A13, SIRPA, RGS18,
CBY3, GAB1, TRDMT1, PTPRM, RRBP1, RASSF3, MYO1D, AFF3, EPM2A, ZNF341, OPCML, TIGD6, PDE9A, RFC3, GALR1, KLK15, APIP, FTMT, WDR70, NHEJ1, ARGLU1, HS1BP3, PPM1L, OTOR, CHD6,
TNFAIP2, GLRX3, SLC41A2, PDK4, LYPLAL1, FZD8, USP3, CNTNAP2, BCAS3, TMCO5A, LY86, CALM2, RBM33, ATP6V1G1, ETV6, CTNNBIP1, RIC8B, SLC24A5, PIP, CWF19L2, DOCK8, IFNB1, LCLAT1, ABCA1, FREM3,
SH2D4A, HOXA1, FABP5, SPARCL1, ABCB5, ADRA2A, DIP2B, USP10, ANXA5, ITPR2, LEP, ANKRA2, RALBP1, DNASE2B, PCDH7, TLE4, PYGB, TRIM33, PSAT1, KALRN, PAX1, GALNTL6, SLC22A23, FAM171A1, GCLC,
MAP3K5, FABP7, SPIRE1, MMP20, STAP1, TAF1B, CNTN4, FNDC3B, TOMM20, KCNH5, ARHGAP5, ETF1, LRRC28, AREG, PLIN2, BUB3, PDHX, EDEM1, PDE4D, AMOTL1, CHRNA2, DSG4, SLC10A2, EPHA1, HAND2,
CAPZB, LMO3, CCDC74A, PTPN13, TBC1D22A, HEY2, ACSL4, NNMT, CCL1, CNOT2, PACRGL, ARMC1, ENPEP, RELN, POM121L12, TMEM200A, SETX, VWC2, GLUD1, RNLS, NRP1, TNFAIP3, KRT4, TBX3, TMTC3,
CDH9, FOXP2, VEZT, NUP93, SMS, RSPO3, ZFAND3, GUCY2C, PRDX6, TXNDC16, SH3D19, DUSP19, PRICKLE1, SLC2A10, MRGPRD, TLR3, SLC43A1, IQGAP2, DPT, NFATC1, BASP1, FAM47C, LMX1A, VCAN, CCNH,
VIT, USP9X, GLRX2, TBX15, LRBA, NMD3, SLC10A7, ELF2, THSD4, GANC, GABRB3, OR4K2, TPD52, CLPP, SLC25A36, NLGN4Y, KITLG, RAB3B, AGR3, MEP1A, PDE7A, SLC22A1, PPM1H, SPAG6, PTGER2,
MAP1B, SUCLG2, SLC22A3, CORIN, CSRNP1, ZBTB10, PRKCE, PCDH20, IGF1R, DDIT4, SALL3, GOLPH3, HMCN1, LARS2, IL1R1, TGFBRAP1, TCF12, ADARB2, CACNA1C, PARP8, TMEM11, TUBD1, DNAH6, MIPOL1, PRPS1L1,
CLTC, FGGY, PER1, PHLDB2, SLC26A7, GATA6, RHOU, SOX13, RYR3, MYRIP, PTN, SERP2, SERPINI1, STAU2, MAP2K4, FAM43A, GABRG3, TBC1D1, HERC4, CTBP1, VPS13C, FBXL5, DSG1, NFIL3, NRSN1,
KCNH8, FBP1, SERPINB2, FOXB1, DDC, GAS7, LPGAT1, NAV2, UTRN, IP6K3, SLC35F4, NLRC3, MANBAL, CWC22, TEX14, PRKCA, IFT57, SH2D4B, UST, NOBOX, TDP1, ANKFN1, CDH12, FLG2, FUT8,
SORBS2, USP25, UBE2E2, ABI1, MYLK, AFAP1L2, APBA1, HAPLN2, ETFA, FOXN3, GALNTL5, SLITRK1, APOA4, SRFBP1, SLC17A2, XPNPEP1, CDYL, DYNC2H1, PIAS1, TMEM135, FOXO3, PDC, CCDC88C, POPDC1, RAB4A,
GNAI3, NEDD4, CLASP2, SERBP1, ANAPC13, HERPUD2, CD55, BRD2, EHD4, PIGC, STARD3NL, NUDT12, STAG1, RTN4, ABCC4, ELP4, LIFR, SYN3, NTN1, LRRC4C, ITIH5, SPAG16, OPRK1, PRDM9, PKDCC,
KRTAP22-2, AAGAB, PMAIP1, TCF20, HIPK2, ZC3H15, SAMD12, RAMP1, PPP1R12A, SLCO2A1, SPATA6, NCOA1, NPY2R, SIDT1, LRRTM1, ATXN10, SNX1, FERMT2, KCNU1, IL6R, SEMA6D, SUSD5, MAGI1, CLDN8, ADARB1,
KDM4A, EXOC4, VPS41, CATSPERB, SERINC5, INSIG2, ACTBL2, HPGDS, TMC3, MED27, IL7, WARS2, ARMC9, MKRN1, CACNA2D3, MAB21L2, EFNA5, ADAM7, LIMD1, TRIM2, APPBP2, NUAK1, DHFR, ERCC6, PALLD,
UPP1, SLAIN2, PRDM11, SLC22A25, NCALD, CDV3, UBE2R2, RAF1, CXCR6, OR2F1, ZFYVE9, SULT1E1, MICAL2, GSC, RFFL, PDIA5, CHMP2B, DDHD1, YAP1, NDST4, DNAH14, GATA3, NELL1, AIDA, PRKAA2,
GYG1, MMP16, KCNS2, DISP1, DPYD, SV2C, CCK, SUDS3, GABRG1, SORBS1, FIGN, STXBP4, STXBP5L, PCSK1, INVS, LONP2, TSEN15, CRISPLD2, IRAK1BP1, LRRC1, EFCAB7, PAX5, CYP4F22, TEX2, ANTXR2,
STIL, SMAP1, CSMD2, AGBL1, LPP, RBM20, IRX2, AFG3L2, SPRED1, UAP1, XPO7, PLXNA4, DOCK1, STOM, CYTH3, CHSY1, ARHGAP26, ESF1, SGK3, KCNJ2, EIF2AK1, AUH, FANCL, GCG, FAM3B,
BBOX1, SYT4, NIN, IL1RAP, MAP4K4, TOPBP1, FAM169A, PLA2G5, B4GALT6, HOOK3, TCTN2, ABCC2, CA12, USP50, FERD3L, UBN1, OSBPL8, RGS6, TBC1D8, FLNB, NIPSNAP3B, CBFA2T2, MTPN, QKI, TYRP1,
SLC16A7, RASSF6, TRPM7, RUNDC1, ESRRB, HTR7, JAG1, ZNF609, HHLA2, MYOF, HMGXB4, SMC2, NPY, LMO4, CMTM8, TMC5, PJA1, USP24, SLC9A2, MYCBP2, CALM1, CREB3L1, GK2, SCRN1, HDGFL1,
SLITRK6, RGMB, GPC5, NCAM2, SPOCK1, MLLT3, WNT5A, UGT2B28, DIS3L2, UGT3A2, SRP9, DENND5B, HSD17B13, EYA3, GRIA4, EGFLAM, POU2F1, NR3C2, HES2, TMCC3, DENND1A, RANBP3L, ALDH1A1, CCDC88A, TBX19,
RP1, FKBP5, ADAM28, BMP2K, PTPDC1, CCDC57, TM9SF2, RAI2, DRD3, BCL2L1, AKAP6, DSCAM, ASCC3, MRPS31, URB2, LRIG1, DAAM2, TNFSF10, GGA2, POU3F4, THRAP3, SYT13, GAS2, PPARG, FRMD4B,
ALK, NCKAP1, METTL8, ZCCHC7, PCDH10, KCNC2, CAMP, KBTBD8, GLDN, PRKG1, AGBL3, RBM47, SEMA3A, CRYBG3, DOCK2, TLN2, ATRNL1, CDH7, ZNF277, HMGCLL1, XPOT, RGS1, CDK7, PTER, NTNG1,
ZFHX4, PKP2, ANK2, ATP8A1, RAPGEF5, TNFRSF10B, BCL11B, STX7, KIAA0040, OR4Q3, ST3GAL5, PLEKHA5, PACSIN2, HSPBAP1, SPPL3, TMEM216, TUBGCP3, HAAO, GRHL1, AKAP10, CDKL1, TUT1, RERGL, MUC12, ZFAND6,
NR1I2, FN1, ITGB3, CNN3, RAB21, RASAL2, WDR72, FOXG1, TBC1D5, POU1F1, EHF, DLEC1, BLK, TET1, STK4, C1QTNF3, CTNND1, SLCO1A2, NMBR, SNRNP40, HRNR, CASP2, ZNF365, RFX6, POU5F1B,
GNA12, GTSF1, DAPK1, ANO4, SCAPER, EYA2, PITPNC1, SRGAP3, EFCAB6, ALDH1L1, HEPACAM2, HSD3B1, PLEKHH1, PDZD8, SLC25A17, MAPKAP1, OR5M11, SDK1, CHRM3, CYLC2, CCDC141, NR3C1, GMNN, PLCB4, TTLL5,
ADAMTS3, LACTB2, USP54, CSRP2, XKR9, HSD17B6, NOX3, AKAP7, MPRIP, AFG2A, SLC39A6, HS3ST5, PTGER4, LRRIQ4, KCNAB1, DYNC1I1, ADAM10, UCHL1, GAPT, PF4, INO80C, CRISPLD1, FBN2, GRIK1, MYO1B,
PPP6C, LRRN3, NFIA, NETO1, CPAMD8, TMEM161B, SMAD4, MAML3, HNMT, CHRDL1, HSPA4, KLF2, SH3BGRL, PLXNA2, CLOCK, CXCL1, NEK1, SS18, CPSF7, DDAH1, DIO2, MAPK6, GPD1L, ACTR3, ARHGEF18,
DCLK2, CYB5R3, FUT9, PXDN, TIAM1, LMBR1, AMACR, EML5, PGC, CMPK2, SLC8A1, MTMR2, TBL1XR1, UGT2A3, EIF4E, ZSCAN23, FAM13C, SP4, EGFR, PTPN1, VCL, KY, CYB5A, ARID5B, MEF2C,
GREB1L, FBXO15, DNAJB9, TRIM52, NHERF1, DUOX1, GBE1, LYRM4, MACC1, BMS1, SESTD1, USP37, GALNT3, LRP12, P2RY1, MKLN1, MYH10, CD86, PLEKHM3, STARD4, B4GALT1, MTHFD1L, RPS6KA3, GRXCR1, NTNG2,
VASH1, LRP1B, CNRIP1, FSTL5, PIK3CA, AGGF1, NRXN3, CSNK1G3, TTLL7, MAPRE1, SMYD3, CBLB, LAMC1, CNTLN, TRIM36, DOCK5, ZNF831, GHRHR, GNPDA2, ZC3HAV1, DMRTA1, ACOX3, CHN2, FYRD1, LDLRAD3,
CNTNAP5, NF1, JMJD7-PLA2G4B, CHST11, NME7, CADPS2, GLYATL2, IGFBP7, OLFM3, HDAC9, TNS3, PCDH15, NPNT, BLNK, SLC5A9, ACACA, CDC7, CCDC54, RPL22L1, ATG7, CCDC18, TMEM42, EPHA7, RND3, FAM149A,
MTMR3, TP63, STON2, PHYHIPL, GDA, PDS5B, EYA1, RD3, BNC2, ENOX2, SV2B, MMP7, RANBP10, TTC28, EEF2K, ST6GALNAC3, ABAT, ATP8B2, FRRS1, SLC26A3, TMEM45A, TMEM33, KCNE4, SLC36A3, CYP7B1,
DGKG, ATP1B1, NKX3-1, PCMTD1, SH3RF1, HAO2, COMMD10, PRMT3, VPS13D, NDUFA12, HEBP2, FAT1, TSC2, EVX2, SPEF2, PDE4B, RFPL4B, TMEM26, AKR1B1, FSHR, CDKAL1, ZNF621, PPFIBP2, TGFBR3, ZCCHC2,
CUL2, HPGD, SLC20A1, HTR2C, TNIK, TANC1, MAP4, KCNG1, GLI3, MAML2, STEAP4, PDE11A, KCTD9, FZD1, PHACTR1, PIK3CG, AHNAK, DCUN1D3, PLCXD2, LPAR3, ACSM2B, RNF2, MAOB, SCMH1, ATXN2,
OR4N5, KIF2A, OXCT1, SPRY4, MPHOSPH6, SAMD8, IMPG2, FAM193A, MYH15, DLEU7, NCOA3, RGS22, MXRA7, SLITRK3, RASA1, MBL2, RAP1A, SPINK5, HRH4, AKAP12, ARMC3, PRKD1, SPATS2L, SLCO6A1, DIRAS2,
ROR2, ALDH1A3, OR9Q2, PIGK, FILIP1L, ADAMTSL3, LIPC, ALLC, NEDD4L, IL31RA, MTM1, COL24A1, ARAP2, SPIC, SETBP1, PTPRJ, CRTC1, SOCS6, SCARA5, TMX4, RPS6KC1, SYNJ1, IGF1, SLC35F2, LGALS3,
NRIP1, BARX2, STIM2, DSE, MAP6, CENPF, F9, ARHGEF12, ZFP36L1, WWP2, CCNL1, ATP6V0E1, NRG3, SNX25, ZBTB1, TRIO, PRR20E, TOB1, B3GALNT1, SLC22A10, OTUD7B, ATF6, KCNJ3, FAM9B, FIG4,
SH2D7, CCT6B, SBF2, UNC5D, RORA, VDAC1, CAP2, MYO16, KIAA0586, RGS2, PRKACB, DCUN1D1, FMN1, HRH2, SCPEP1, COL6A3, RPAP3, CLPTM1L, ATAD2B, EPHA5, PKD2L2, MERTK, ITGB8, RFX3, ANKRD29,
UBE2G1, SYNRG, DSEL, ITFG1, COBLL1, XRN2, PTPRR, BMPR1B, FSCB, CTAGE1, FBXL17, PMS1, CRISP2, TMEM163, UBXN2B, KCNJ5, RYBP, FCF1, MTX2, ADRB2, FAM114A1, EPB41L4B, MEMO1, INTS7, MPDZ,
NPVF, AP3S2, EMCN, ARSK, LRRC17, B3GAT1, NDFIP1, CA10, CHORDC1, DGKB, MACROD2, SEMA6A, NGF, LRRC37A, GNAI1, MYO10, TMEFF2, IL1RAPL1, ENTHD1, PARVA, TMTC1, FBXL4, LYZL4, AKAP5, UNC80,
OTOL1, TM4SF18, FNBP1L, RABL3, GBF1, RB1CC1, SFMBT2, UHRF2, TNFSF11, TLL1, COG6, CHD9, PARP15, DPP4, CENPE, ANGPT4, FGD4, COL4A5, STARD13, TBC1D22B, PARG, DHODH, BARD1, LEPR, SOX9,
TLR4, CD180, ATRX, PAG1, APBB2, KTN1, ACTL7B, HLA-DMB, PHC2, ZNF697, PML, MECOM, CDK19, ELOVL7, SLC4A4, DSC3, PPM1K, EPN2, SLC1A1, RBMS3, TTK, RERE, CAPN7, USH2A, IRF2,
CRBN, CLDN1, B3GALT2, CPB1, ANKRD44, SBK1, TOP2B, PAQR5, TOX, FOXJ2, ZNF521, ACBD6, ANKRD55, PAIP2B, PNLIPRP1, ACO1, PLS1, PNLIP, FAM81A, TFPI, RFESD, TPK1, UCK2, MRPS28, CRIM1,
TRIP12, ANKRD1, PPFIBP1, MYO5A, CUX1, FEM1C, SSTR1, MAP1LC3B2, KLK2, ZNF23, REP15, MGST1, PACS1, PTTG2, PRR15L, MUSK, ADAMTS12, HOMER2, ZBTB8B, CDYL2, ARHGEF3, VGLL3, SETD7, UBE3C, PCMTD2,
CAMK1, CDH13, PTPN21, GPR65, CDH19, ARHGEF7, AKR1D1, FAM20C, IL10RB, SLC2A12, SPG21, DGKI, EPHX1, SCAP, RANBP17, UACA, HERC3, TMEM114, CDS2, PKIA, BBS4, ANK3, MRPL1, HIF1A, POLQ,
BTC, DCUN1D5, TK2, KCNK1, STXBP6, IQUB, TXNRD1, CTTNBP2, APC, XKR5, NR2F2, SLC7A11, CDC42EP3, CLU, BCL9, SMARCA2, ADCY1, TACR1, PICALM, NBEA, EFNA1, FSIP1, ZNF385B, PHACTR3, PARD3,
SLC16A14, PIK3AP1, MYBL1, FBXO46, SLC39A10, OXSM, PCDH18, ADAMTSL1, PLCXD3, PPAT, UBIAD1, FASTKD2, PIK3R4, CEP350, PDZD2, OLA1, ABTB2, ADAMTS15, LEO1, AOAH, DMXL2, SPAG1, WWC1, REXO2, SHROOM3,
SLC38A4, ACER3, ERRFI1, NUDT9, LRIG3, PELI2, CSGALNACT1, ABCD3, RSBN1L, PTBP2, MYO3B, INSL6, UVRAG, IPO7, ZC3H7A

Gene list: AR 22383394 ChIP-Seq PROSTATE CANCER Human
Study: PMID:22383394
